Organism: Homo sapiens
Source: miEAA, GO Annotations indirect mature

microRNAs (2):
- hsa-miR-107
- hsa-miR-335-5p

microRNA set: positive regulation of relaxation of cardiac muscle (GO:1901899)
